# trigeminal neuralgia

Organism: Saccharomyces cerevisiae S288C
Source: Alliance of Genome Resources disease annotations
Evidence codes: IEA electronic annotation

A syndrome characterized by recurrent episodes of excruciating pain lasting several seconds or longer in the sensory distribution of the TRIGEMINAL NERVE. Pain may be initiated by stimulation of trigger points on the face, lips, or gums or by movement of facial muscles or chewing. Associated conditions include MULTIPLE SCLEROSIS, vascular anomalies, ANEURYSMS, and neoplasms. (Adams et al., Principles of Neurology, 6th ed, p187)

Associated genes (1):
- PHO85 (cyclin-dependent serine/threonine-protein kinase PHO85): implicated via orthology, IEA based on Cdk5 (Rno)

Identifier: DOID:12098
Synonyms: epileptiform neuralgia; epileptiform neuralgias; Fothergill disease; Idiopathic Trigeminal Neuralgia; idiopathic trigeminal neuralgias; Secondary Trigeminal Neuralgia
Parent terms: is a syndrome; is a trigeminal nerve disease
